Gene set: PMC10363146-41598 2023 38681 MOESM1 ESM.pdf-344-GRK5 GRK5
Species: Homo sapiens
Database: Enrichr library Rummagene kinases
Study: PMC10363146
Set type: gene sets mined from supplementary tables of open-access papers
Resource: https://rummagene.com/

Genes (24):
ACBD3, ADAMTS2, APLNR, ARHGAP17, ARID3C, ATXN7L3, FBLIM1, FBXO42, LZTS1, MCEMP1, MFGE8, MPEG1, PCDH12, PDCD1LG2, PDIA5, RASD1, SENP1, SH3PXD2A, SLC7A1, SMTN, STX11, TCP11L1, VCL, YWHAG
